Organism: Homo sapiens
Source: Harmonizome dataset GeneSigDB Published Gene Signatures
Set type: PubMedID
Association: gene-PubMedID associations by PubMedID of publication reporting gene signature
Measurement: association by data aggregation

Genes (79):
ALDOA, ANKHD1-EIF4EBP3, ANXA1, ANXA2, ANXA4, ANXA6, AP3M1, APOL1, APOL3, BTG1, CALD1, CALM1, CAVIN1, CCND1, CCT2, CELF1, CLIC1, CLIC4, CLTC, COPG1, COPZ1, CTNNA1, DDB1, DDX3X, DDX5,
DNAAF4, EHD2, ETS1, FBXL3, FERMT2, FTL, GNL3L, GUCY1A1, HBA1, HLA-A, HLA-DPB1, HLA-E, HNRNPA2B1, HNRNPC, HNRNPK, HNRNPM, IFI30, IVNS1ABP, KANK2, KPNA2, LGALS2, MET, MPC1, MYH10, NAT8,
NDUFC2, NNMT, PALM2AKAP2, PLIN2, PLTP, PPP2R1A, PRMT1, PRUNE2, PSMB9, RMND5B, RNF20, RPL15, RPL24, RPL27, S100A9, SEC14L1, SEC23B, SOAT1, SPTBN1, SRP54, STAT3, SUPT16H, TMCO1, TRPC4AP, TSC22D3,
UBB, VIM, ZFR, ZMYND11

Gene list: 12384544-Table2
Study: PMID:12384544
Link: http://genesigdb.org/genesigdb/signaturedetail.jsp?signatureId=12384544-Table2
